# thiamine diphosphokinase activity

Organism: Mus musculus
Source: Gene Ontology annotations
Aspect: molecular function
Evidence codes: IBA biological aspect of ancestor; IDA direct assay; IEA electronic annotation; IMP mutant phenotype; ISO sequence orthology

Catalysis of the reaction: ATP + thiamine = AMP + thiamine diphosphate.

Genes annotated directly (1):
- Tpk1 (thiamine pyrophosphokinase): enables, IDA PMID:10567383; IDA (part of thiamine diphosphate biosynthetic process) PMID:10567383; IMP PMID:38547260; IEA; 2 more

Identifier: GO:0004788
Synonyms: thiamin diphosphokinase activity; thiamin pyrophosphokinase activity; thiamine pyrophosphokinase activity
Parent terms: is a diphosphotransferase activity
